Splat_376, allen brain
Homo sapiens, Human Reference Atlas ASCT+B tables

Located in: brain
Organ: allen brain
References: Siletti, Kimberly et al. 2022. "Transcriptomic diversity of cell types across the adult human brain." bioRxiv. https://doi.org/10.1101/2022.10.12.511898; https://doi.org/10.1101/2022.10.12.511898

Gene markers (2):
- RP11-491F9.1
- ZFHX3 (zinc finger homeobox 3)
